Organism: Homo sapiens
Source: Harmonizome dataset GeneSigDB Published Gene Signatures
Set type: PubMedID
Association: gene-PubMedID associations by PubMedID of publication reporting gene signature
Measurement: association by data aggregation

Genes (94):
ADGRA3, AMD1, ARFGAP3, ATP2C1, BARD1, BCLAF1, BUB1B, CCN2, CCNA2, CD24P4, CDK1, CENPU, CIAO1, CIAPIN1, CLIP2, CSRP2, DHFR, DLEU2, DONSON, DTL, EFNB2, EIF1AX, EZH2, FANCI, FHL1,
FUBP1, GET1, GGH, GMNN, GNAI1, GTPBP4, HACD3, HELLS, HIC2, HNRNPA1, IPO5, KLC2, KNTC1, KPNB1, MAD2L1, MAGOH, MAPKAPK2, MCM4, MEF2A, MELK, MINDY3, MME, MSH6, MYO5C, NDC80,
NPY, NUCB2, NUDT15, NUP54, ORC6, PHLPP1, PKD2, POU4F1, PPP3CC, PSD3, PTPN11, RAB13, RAB33B, RAD51AP1, RBFA, RBM12B, RCN2, RFC1, RHEB, RPL23AP1, RRN3, SAP30, SCAF4, SFPQ, SLC25A17,
SLC35A3, SLC39A8, SMC2, SMC4, SMN1, SOCS2, SPRY2, TAF11, TASOR2, TCEAL4, TOP2A, TSC22D1, UBE3A, WEE1, ZMYM2, ZNF184, ZNF217, ZNF43, ZNF443

Set: 17760805-SuppTableS3a
Study: PMID:17760805
Link: http://genesigdb.org/genesigdb/signaturedetail.jsp?signatureId=17760805-SuppTableS3a
